Organism: Mus musculus
Source: Mouse Genome Informatics, Mammalian Phenotype annotations of single-gene genotypes

Genes whose perturbation gives this phenotype (2):
- Itga3 (integrin alpha 3): Itga3<tm1Jak>/Itga3<tm1Jak> PMID:8951069
- Ilk (integrin linked kinase): Ilk<tm8.1Ref>/Ilk<tm8.1Ref> PMID:19829382; Ilk<tm9.1Ref>/Ilk<tm9.1Ref> PMID:19829382

Phenotype: decreased kidney collecting duct number
smaller than expected number of the kidney ducts that collect urine from the distal convoluted tubules, merge and become larger as they descend from the renal cortex into the medulla, and respond to vasopressin and aldosterone to regulate water, electrolyte and acid-base balance
Identifier: MP:0011846
Parent terms: is a abnormal kidney collecting duct number
